GO term: death effector domain binding
Species: Macaca mulatta
Database: Gene Ontology annotations
Description: Binding to a DED domain (death effector domain) of a protein, a homotypic protein interaction module composed of a bundle of six alpha-helices that is related in structure to the death domain (DD).
Identifier: GO:0035877
Synonyms: DED binding
Parent terms: is a protein domain specific binding
Aspect: molecular function
Evidence codes: IEA electronic annotation

Genes annotated directly: enables, IEA (4):
CASP10, CASP8, NOL3, FADD
